Organism: Mus musculus
Source: Gene Ontology annotations
Aspect: biological process
Evidence codes: IBA biological aspect of ancestor; IDA direct assay; IEA electronic annotation; IMP mutant phenotype; ISO sequence orthology

Genes annotated directly (7):
- Acd (adrenocortical dysplasia): involved in, IMP PMID:17632522; IEA; IBA; ISO
- Hnrnpa2b1 (heterogeneous nuclear ribonucleoprotein A2/B1): involved in, ISO
- Pot1a (protection of telomeres 1A): involved in, IBA; ISO
- Pot1b (protection of telomeres 1B): acts upstream of or within, IDA PMID:17053789 | involved in, IBA; ISO
- Spdya (speedy/RINGO cell cycle regulator family, member A): acts upstream of or within, IMP PMID:28031483
- Stn1 (STN1, CST complex subunit): involved in, IEA
- Tinf2 (Terf1 (TRF1)-interacting nuclear factor 2): involved in, IEA; IBA; ISO

Genes annotated directly: involved in, IEA; ISO (5):
- Dclre1b (DNA cross-link repair 1B)
- Prkdc (protein kinase, DNA activated, catalytic polypeptide)
- Terf1 (telomeric repeat binding factor 1)
- Terf2 (telomeric repeat binding factor 2)
- Terf2ip (telomeric repeat binding factor 2, interacting protein)

Further genes annotated to more specific terms (4):
- Cdk2 (cyclin dependent kinase 2)
- Mre11a (MRE11A homolog A, double strand break repair nuclease)
- Nbn (nibrin)
- Rad50 (RAD50 double strand break repair protein)

GO term: telomere capping
A process in which telomeres are protected from degradation and fusion, thereby ensuring chromosome stability by protecting the ends from both degradation and from being recognized as damaged DNA. May be mediated by specific single- or double-stranded telomeric DNA binding proteins.
Identifier: GO:0016233
Synonyms: telomere end protection
Parent terms: is a telomere maintenance
Child terms with annotated genes: protection from non-homologous end joining at telomere (7); telomeric 3' overhang formation (4)
